Transcription factor: Sall4 (spalt like transcription factor 4)
Organism: Mus musculus
Source: TFLink, small- and large-scale evidence (part 3 of 3)

Targets, continued:
Pxdn, Pxk, Pxmp2, Pxmp4, Pxn, Pxylp1, Pycard, Pycr1, Pycr2, Pygl, Pygo1, Pyroxd1, Qdpr, Qki, Qng1, Qpctl, Qrich1, Qrsl1, Qser1, Qtgal, Qtman, Qtrt2, R3hcc1, R3hcc1l, R3hdm1,
R3hdm2, R3hdm4, Rab10, Rab11a, Rab11b, Rab11fip1, Rab11fip2, Rab12, Rab18, Rab1a, Rab21, Rab23, Rab24, Rab27a, Rab29, Rab2a, Rab30, Rab33a, Rab33b, Rab36, Rab38, Rab39a, Rab39b, Rab3a, Rab3gap1,
Rab3ip, Rab40c, Rab42, Rab43, Rab4b, Rab5a, Rab5b, Rab5c, Rab5if, Rab6a, Rab8a, Rab8b, Rabep1, Rabepk, Rabgap1, Rabgap1l, Rabgef1, Rabggta, Rabggtb, Rabif, Rabl2, Rabl3, Rabl6, Rac1, Rac3,
Racgap1, Rad17, Rad18, Rad21, Rad23b, Rad50, Rad51, Rad51b, Rad51c, Rad54b, Rad54l, Rad54l2, Rad9b, Radil, Radx, Raf1, Rai1, Rai14, Rala, Ralb, Ralbp1, Ralgapa2, Ralgapb, Ralgds, Ralgps1,
Ralgps2, Raly, Ramac, Ran, Ranbp1, Ranbp2, Ranbp3, Ranbp3l, Ranbp6, Rap1a, Rap1gap, Rap1gap2, Rap1gds1, Rap2a, Rap2c, Rapgef1, Rapgef2, Rapgef3, Rapgef6, Raph1, Rara, Rarb, Rarg, Rars1, Rars2,
Rasa1, Rasa2, Rasa4, Rasal2, Rasal3, Rasd1, Rasd2, Rasef, Rasgef1a, Rasgef1b, Rasgef1c, Rasgrf1, Rasgrf2, Rasgrp2, Rasgrp4, Rasl10b, Rasl11a, Rasl11b, Rasl12, Rasl2-9, Rassf1, Rassf3, Rassf5, Rassf7, Rassf8,
Raver2, Rb1, Rb1cc1, Rbak, Rbbp4, Rbbp5, Rbbp6, Rbbp7, Rbbp8, Rbbp9, Rbck1, Rbfa, Rbfox2, Rbfox3, Rbks, Rbm10, Rbm11, Rbm12, Rbm12b1, Rbm14, Rbm15, Rbm15b, Rbm17, Rbm18, Rbm22,
Rbm25, Rbm27, Rbm28, Rbm33, Rbm34, Rbm38, Rbm39, Rbm4, Rbm41, Rbm42, Rbm43, Rbm44, Rbm45, Rbm46, Rbm47, Rbm48, Rbm4b, Rbm5, Rbm6, Rbm8a, Rbms1, Rbms2, Rbmxl2, Rbpj, Rbpjl,
Rbpms, Rbsn, Rbx1, Rc3h1, Rc3h2, Rcan1, Rcan3, Rcbtb1, Rcbtb2, Rcc1, Rcc2, Rccd1, Rce1, Rchy1, Rcl1, Rcn1, Rcor1, Rcor3, Rcsd1, Rdh10, Rdh14, Rdm1, Rdx, Rec8, Recql,
Recql4, Recql5, Reep3, Reep4, Reep5, Reep6, Rela, Relb, Rell1, Reln, Relt, Rem1, Repin1, Reps1, Rere, Rerg, Resf1, Rest, Retn, Retreg1, Retreg2, Retreg3, Rev1, Rev3l, Rexo1,
Rexo2, Rexo4, Rexo5, Rfc1, Rfc2, Rfc3, Rfc4, Rfc5, Rfesd, Rfk, Rfng, Rft1, Rftn1, Rfwd3, Rfx1, Rfx2, Rfx3, Rfx4, Rfx5, Rfx7, Rfx8, Rfxap, Rgcc, Rgl1, Rgl2,
Rgmb, Rgp1, Rgs11, Rgs12, Rgs19, Rgs2, Rgs20, Rgs22, Rgs3, Rgs6, Rgs9, Rgs9bp, Rhbdd2, Rhbdd3, Rhbdf1, Rhbdl1, Rhbdl3, Rheb, Rhoa, Rhob, Rhobtb2, Rhobtb3, Rhod, Rhog, Rhoh,
Rhoq, Rhot1, Rhot2, Rhou, Rhox2d, Rhpn1, Ribc1, Ribc2, Ric3, Ric8a, Ric8b, Rictor, Rif1, Rigi, Rimklb, Rims1, Rims2, Ring1, Riox1, Ripk1, Ripk4, Ripply1, Ripply2, Rita1, Rlf,
Rlim, Rmc1, Rmdn1, Rmdn3, Rmi1, Rmi2, Rmnd1, Rmnd5a, Rmnd5b, Rmp64, Rnase12, Rnase4, Rnaseh1, Rnaseh2a, Rnaseh2b, Rnasel, Rnd1, Rnd2, Rnf10, Rnf103, Rnf111, Rnf113a1, Rnf113a2, Rnf114, Rnf115,
Rnf123, Rnf125, Rnf126, Rnf13, Rnf130, Rnf135, Rnf138, Rnf139, Rnf14, Rnf141, Rnf144a, Rnf144b, Rnf145, Rnf146, Rnf157, Rnf166, Rnf168, Rnf169, Rnf17, Rnf170, Rnf181, Rnf182, Rnf185, Rnf187, Rnf19a,
Rnf19b, Rnf20, Rnf214, Rnf215, Rnf217, Rnf220, Rnf224, Rnf24, Rnf25, Rnf26, Rnf32, Rnf34, Rnf38, Rnf39, Rnf4, Rnf41, Rnf44, Rnf5, Rnf6, Rnf7, Rnft1, Rnft2, Rngtt, Rnmt, Rnpc3,
Rnpepl1, Ro60, Robo1, Rock1, Rock2, Rogdi, Romo1, Ropn1l, Rora, Rorb, Rorc, Rp2, RP23-233O1.1, Rp9, Rpa1, Rpa3, Rpain, Rpap1, Rpap3, Rpe, Rpf1, Rpgrip1, Rpgrip1l, Rpia, Rpl10a,
Rpl10l, Rpl11, Rpl12, Rpl13, Rpl13a, Rpl15, Rpl18, Rpl18a, Rpl21, Rpl22, Rpl22l1, Rpl23, Rpl24, Rpl26, Rpl27, Rpl27a, Rpl3, Rpl30, Rpl31, Rpl34, Rpl35, Rpl35a, Rpl36a, Rpl37a, Rpl38,
Rpl39l, Rpl41, Rpl5, Rpl7l1, Rpl8, Rpl9, Rplp0, Rplp2, Rpn1, Rpn2, Rpp14, Rpp25l, Rprd1a, Rprd1b, Rprd2, Rprm, Rprml, Rps12, Rps14, Rps17, Rps18, Rps19, Rps19bp1, Rps2, Rps20,
Rps21, Rps23, Rps23rg1, Rps24, Rps25, Rps27a, Rps27l, Rps29, Rps3, Rps3a1, Rps5, Rps6, Rps6ka1, Rps6ka2, Rps6ka3, Rps6ka5, Rps6ka6, Rps6kb1, Rps6kb2, Rps8, Rpsa, Rptor, Rpusd1, Rpusd2, Rpusd4,
Rrad, Rraga, Rragc, Rragd, Rrbp1, Rreb1, Rrm1, Rrm2, Rrp1, Rrp15, Rrp1b, Rrp36, Rrp7a, Rrp8, Rrp9, Rsad1, Rsad2, Rsbn1, Rsbn1l, Rsf1, Rsl24d1, Rsph4a, Rspo4, Rspry1, Rsrc1,
Rsrc2, Rtca, Rtel1, Rtf1, Rtf2, Rtkn2, Rtn1, Rtn2, Rtn4, Rtn4ip1, Rtn4rl1, Rtn4rl2, Rtraf, Rttn, Rubcn, Rubcnl, Rufy2, Rundc3a, Rundc3b, Runx1t1, Runx2, Runx3, Rusc2, Ruvbl1, Ruvbl2,
Rwdd1, Rwdd2a, Rwdd2b, Rwdd4a, Rxrg, Rxylt1, Rybp, Ryk, S100a1, S100a10, S100a3, S100pbp, S100z, S1pr2, Saa3, Saal1, Sac3d1, Sack1a, Sack1d, Sacm1l, Sag, Sall2, Sall4, Samd1, Samd10,
Samd13, Samd4, Samd8, Samd9l, Samhd1, Samtor, Sanbr, Sap30, Sap30bp, Sap30l, Sapcd1, Sapcd2, Sar1a, Sar1b, Saraf, Sardh, Sarnp, Sars1, Sars2, Sart3, Sash1, Sat1, Sat2, Satb1, Sav1,
Saxo1, Saxo2, Saxo4, Saxo6, Sbds, Sbf1, Sbf2, Sbk1, Sbno1, Sbsn, Sc5d, Scaf1, Scaf8, Scai, Scamp1, Scamp5, Scap, Scara5, Scarf2, Sccpdh, Scd1, Scd2, Scfd1, Scfd2, Scg2,
Scg3, Scg5, Scgn, Schip1, Scin, Sclt1, Scly, Scmh1, Scml2, Scn1b, Scn2a, Scn3b, Scn7a, Scn8a, Scnm1, Sco1, Sco2, Scp2, Scpep1, Scrib, Scrn2, Scrn3, Scrt2, Scube1, Scube2,
Scyl1, Scyl3, Sdad1, Sdc1, Sdc4, Sdcbp2, Sde2, Sdf2l1, Sdhaf4, Sdhb, Sdhc, Sdk1, Sdr39u1, Sdr42e1, Sdr9c7, Sec11c, Sec13, Sec16a, Sec22b, Sec22c, Sec23b, Sec24a, Sec24c, Sec24d, Sec31a,
Sec31b, Sec61a2, Sec62, Secisbp2, Secisbp2l, Seh1l, Sel1l, Sel1l3, Selenof, Selenoh, Selenoi, Selenom, Selenop, Selenos, Selenot, Selenow, Selplg, Sem1, Sema3c, Sema3e, Sema3f, Sema4b, Sema4d, Sema6a, Sema6b,
Sema6c, Sema6d, Senp1, Senp2, Senp3, Senp5, Senp8, Sephs1, Sephs2, Sepsecs, Septin1, Septin11, Septin12, Septin2, Septin6, Septin7, Septin9, Serac1, Serf1, Serf2, Sergef, Serhl, Serinc1, Serinc5, Serpina3i,
Serpinb2, Serpinb6a, Serpinb9, Serpinb9b, Serpine1, Serping1, Serpinh1, Sertad1, Sertad2, Sertad3, Sertad4, Sesn1, Sesn3, Sestd1, Set, Setd1a, Setd3, Setd5, Setd6, Setdb2, Setx, Sf1, Sf3a2, Sf3a3, Sf3b1,
Sf3b4, Sf3b6, Sfmbt1, Sfmbt2, Sfpq, Sfr1, Sfrp1, Sfrp2, Sfswap, Sft2d1, Sfta2, Sftpd, Sfxn1, Sfxn2, Sfxn3, Sfxn5, Sgcb, Sgce, Sgcg, Sgf29, Sgip1, Sgk1, Sgk3, Sgms1, Sgms2,
Sgpl1, Sgpp2, Sgsm2, Sh2b1, Sh2b3, Sh2d3c, Sh2d5, Sh2d7, Sh3bgrl, Sh3bgrl2, Sh3bp1, Sh3bp2, Sh3bp4, Sh3bp5, Sh3d19, Sh3gl1, Sh3gl2, Sh3gl3, Sh3glb1, Sh3kbp1, Sh3pxd2b, Sh3rf1, Sh3rf3, Sh3tc1, Shank2,
Shank3, Sharpin, Shb, Shc1, Shc4, Shcbp1, Shcbp1l, Shf, Shfl, Shisa2, Shisa3, Shisa5, Shisa7, Shisa9, Shisal2b, Shkbp1, Shld1, Shld2, Shmt1, Shmt2, Shoc2, Shq1, Shroom2, Shroom3, Siae,
Siah1a, Siah2, Sidt1, Sidt2, Sigmar1, Sik1, Sik2, Sik3, Sike1, Sil1, Sin3a, Sinhcaf, Sipa1l1, Sir2l1, Siral2, Sirpa, Sirt1, Sirt2, Sirt3, Sirt4, Sirt6, Siva1, Six1, Six2, Six3,
Six4, Six5, Ska2, Ska3, Skap1, Skap2, Ski, Skic2, Skic3, Skic8, Skida1, Skil, Skor1, Skp1, Skp2, Slain1, Slbp, Slc10a5, Slc11a1, Slc11a2, Slc12a2, Slc12a5, Slc12a6, Slc12a8, Slc13a2,
Slc13a3, Slc13a4, Slc15a4, Slc16a1, Slc16a10, Slc16a11, Slc16a4, Slc16a6, Slc16a9, Slc17a5, Slc17a9, Slc19a1, Slc19a2, Slc19a3, Slc1a1, Slc1a4, Slc1a5, Slc1a6, Slc20a1, Slc22a4, Slc22a5, Slc23a2, Slc23a4, Slc24a2, Slc25a1,
Slc25a12, Slc25a14, Slc25a15, Slc25a16, Slc25a19, Slc25a22, Slc25a23, Slc25a25, Slc25a26, Slc25a27, Slc25a28, Slc25a29, Slc25a3, Slc25a31, Slc25a32, Slc25a33, Slc25a35, Slc25a36, Slc25a39, Slc25a4, Slc25a40, Slc25a42, Slc25a45, Slc25a46, Slc25a5,
Slc25a53, Slc26a2, Slc26a4, Slc26a5, Slc27a2, Slc27a6, Slc29a1, Slc2a3, Slc2a6, Slc2a8, Slc30a1, Slc30a2, Slc30a3, Slc30a4, Slc30a5, Slc30a6, Slc30a7, Slc30a9, Slc31a1, Slc31a2, Slc33a1, Slc35a1, Slc35a2, Slc35a3, Slc35a5,
Slc35b3, Slc35d2, Slc35d3, Slc35e1, Slc35e2, Slc35e3, Slc35f2, Slc35f3, Slc35f4, Slc35f5, Slc35g1, Slc36a1, Slc36a4, Slc37a1, Slc37a2, Slc37a3, Slc38a1, Slc38a10, Slc38a12, Slc38a2, Slc38a3, Slc38a4, Slc38a6, Slc38a8, Slc39a1,
Slc39a10, Slc39a13, Slc39a14, Slc39a3, Slc39a5, Slc39a6, Slc3a2, Slc41a1, Slc43a1, Slc43a2, Slc43a3, Slc44a1, Slc45a4, Slc46a2, Slc46a3, Slc4a11, Slc4a1ap, Slc4a2, Slc4a3, Slc4a4, Slc4a7, Slc4a8, Slc52a3, Slc5a4a, Slc60a1,
Slc60a2c, Slc61a1, Slc66a1, Slc66a2, Slc66a3, Slc68a1, Slc68a2, Slc6a12, Slc6a16, Slc6a20a, Slc6a20b, Slc6a6, Slc6a7, Slc6a9, Slc71a2, Slc72a1, Slc75a1, Slc7a1, Slc7a11, Slc7a13, Slc7a2, Slc7a3, Slc7a5, Slc7a7, Slc8b1,
Slc9a1, Slc9a2, Slc9a5, Slc9a8, Slc9a9, Slc9b1, Slc9b2, Slco2b1, Slco5a1, Slf1, Slf2, Slfn9, Slit1, Slit2, Slit3, Slitrk4, Slitrk5, Slk, Slu7, Slurp2, Slx1b, Slx4ip, Slx9, Smad1, Smad2,
Smad3, Smad4, Smad5, Smad6, Smad7, Smagp, Smap1, Smarca4, Smarcad1, Smarcb1, Smarcc1, Smarcc2, Smarcd1, Smarcd2, Smarcd3, Smarce1, Smc1a, Smc1b, Smc2, Smc3, Smc5, Smc6, Smchd1, Smcp, Smdt1,
Smg1, Smg8, Smim1, Smim10l1, Smim11, Smim12, Smim14, Smim17, Smim18, Smim19, Smim20, Smim29, Smim5, Smim7, Smim8, Smndc1, Smo, Smoc1, Smpd2, Smpd4, Sms, Smu1, Smurf1, Smurf2, Smyd2,
Smyd3, Smyd5, Snai1, Snai2, Snai3, Snap23, Snap25, Snap47, Snap91, Snapc4, Snapc5, Snapin, Snca, Snd1, Snf8, Snrk, Snrnp200, Snrnp25, Snrnp27, Snrnp35, Snrnp40, Snrnp48, Snrnp70, Snrpa1, Snrpc,
Snrpd1, Snrpd2, Snrpd3, Snrpe, Snrpg, Sntb2, Sntg1, Sntg2, Snx1, Snx10, Snx12, Snx13, Snx14, Snx15, Snx17, Snx18, Snx19, Snx21, Snx24, Snx25, Snx27, Snx29, Snx3, Snx30, Snx32,
Snx4, Snx5, Snx7, Snx8, Snx9, Soat1, Sobp, Socs1, Socs2, Socs3, Socs4, Socs5, Socs6, Socs7, Sod2, Sod3, Son, Sorbs2, Sorcs1, Sord, Sorl1, Sort1, Sos1, Sos2, Sowaha,
Sowahb, Sox11, Sox12, Sox30, Sox4, Sox5, Sox9, Sp1, Sp2, Sp3, Sp4, Sp9, Spaca6, Spag1, Spag17, Spag4, Spag7, Spag9, Spart, Spast, Spata1, Spata17, Spata20, Spata22, Spata25,
Spata2l, Spata31d1d, Spata6, Spata6l, Spata7, Spats2, Spc24, Spc25, Spcs1, Spcs3, Spdya, Spdye4b, Specc1, Specc1l, Speg, Spesp1, Spg11, Spg21, Spg7, Sphk1, Sphk2, Spic, Spice1, Spidr, Spin1,
Spin4, Spink10, Spint4, Spn, Spns1, Spns2, Spo11, Spop, Spopl, Spout1, Spp1, Sppl3, Spr, Spred1, Spred2, Spred3, Spring1, Sprtn, Spry1, Spry2, Spry4, Spryd3, Spryd4, Spryd7, Spsb1,
Spsb2, Spsb3, Spta1, Sptan1, Sptb, Sptbn1, Sptlc1, Sptlc2, Sptssa, Spty2d1, Spx, Sqle, Sra1, Srbd1, Src, Srcap, Srcin1, Srd5a1, Srd5a3, Srebf1, Srebf2, Srek1ip1, Srf, Srgap1, Srgap2,
Srgap3, Sri, Srl, Srm, Srms, Srp19, Srp9, Srpk2, Srpra, Srrd, Srrm2, Srrm3, Srrm4, Srrt, Srsf1, Srsf10, Srsf11, Srsf12, Srsf2, Srsf3, Srsf4, Srsf5, Srsf6, Srsf7, Ss18,
Ss18l2, Ssbp1, Ssbp2, Ssbp3, Ssbp4, Ssc4d, Ssh1, Ssh2, Ssmem1, Ssna1, Sspn, Sspo, Ssr2, Ssr3, Ssr4, Ssrp1, Sstr4, Ssu72, Ssx2ip, St13, St3gal2, St3gal3, St3gal4, St3gal5, St6gal1,
St6galnac6, St7, St7l, St8sia3, St8sia4, Stac2, Stag1, Stag2, Stag3, Stam2, Stambpl1, Stard13, Stard4, Stard7, Stard9, Stat3, Stat5a, Stat5b, Stat6, Stau2, Stbd1, Stc2, Steap1, Steap2, Steap4,
Stil, Stim1, Sting1, Stip1, Stk11, Stk11ip, Stk16, Stk17b, Stk25, Stk3, Stk31, Stk32c, Stk33, Stk35, Stk36, Stk38, Stk38l, Stk39, Stk4, Stk40, Stkld1, Stmn1, Stoml1, Stoml2, Ston1,
Ston2, Stox1, Stpg1, Stra8, Stradb, Strap, Strbp, Strip2, Strn3, Strn4, Stt3a, Stx11, Stx12, Stx16, Stx18, Stx4a, Stx5a, Stx8, Stxbp1, Stxbp4, Stxbp5, Stxbp5l, Styk1, Styx, Styxl1,
Sub1, Sucla2, Suclg1, Suds3, Sugct, Sugp2, Sugt1, Sulf1, Sulf2, Sult2a7, Sult4a1, Sult6b1, Sumf1, Sumo2, Sumo3, Sun1, Sun2, Suox, Supt16, Supt20, Supt3, Supt4a, Supt5, Supt7l, Supv3l1,
Surf4, Surf6, Susd1, Susd3, Susd4, Susd6, Suv39h1, Suv39h2, Suz12, Sv2c, Svil, Svopl, Swi5, Swsap1, Swt1, Sybu, Sycp2, Syk, Syncrip, Syndig1, Syne2, Syne3, Syne4, Syngr1, Syngr2,
Syngr3, Syngr4, Synj1, Synj2, Synj2bp, Synm, Synpo, Synpr, Synrg, Syp, Sypl1, Sypl2, Sys1, Syt12, Syt13, Syt15, Syt16, Syt6, Syvn1, Szrd1, T, Tab1, Tab2, Tab3, Tacc1,
Taco1, Tacr1, Tada1, Tada2a, Tada2b, Tada3, Taf1, Taf11, Taf12, Taf13, Taf1b, Taf3, Taf4, Taf4b, Taf5l, Taf6l, Taf7, Taf7l, Taf8, Taf9, Taf9b, Tafa3, Tafa5, Tagln2, Tagln3,
Tanc1, Tanc2, Tango2, Tango6, Tank, Taok1, Taok2, Taok3, Tap1, Tap2, Tapbp, Tarbp1, Tardbp, Tars1, Tars2, Tas1r1, Tas2r102, Tasor, Tasor2, Tatdn1, Tatdn2, Tatdn3, Tbata, Tbc1d1, Tbc1d10a,
Tbc1d10b, Tbc1d10c, Tbc1d12, Tbc1d13, Tbc1d14, Tbc1d15, Tbc1d19, Tbc1d20, Tbc1d22a, Tbc1d22b, Tbc1d31, Tbc1d5, Tbc1d7, Tbc1d8b, Tbc1d9, Tbc1d9b, Tbcc, Tbccd1, Tbcd, Tbce, Tbcel, Tbck, Tbk1, Tbl1x, Tbl1xr1,
Tbl3, Tbp, Tbpl1, Tbrg1, Tbrg4, Tbx18, Tbx2, Tbx20, Tbx3, Tbx6, Tcaf1, Tcaf2, Tcaim, Tcea1, Tcea3, Tceanc, Tceanc2, Tcerg1, Tcf12, Tcf19, Tcf20, Tcf25, Tcf3, Tcf4, Tcf7,
Tcf7l2, Tcfl5, Tchp, Tcim, Tcirg1, Tcl1, Tcp1, Tcp11l1, Tcta, Tcte2, Tctn1, Tctn3, Tdg, Tdh, Tdp1, Tdp2, Tdrd1, Tdrd12, Tdrd3, Tdrd5, Tdrd6, Tdrd7, Tdrd9, Tdrkh, Tdrp,
Tead2, Tec, Tecpr1, Tecpr2, Tecr, Tedc1, Tedc2, Teddm2, Tef, Tefm, Telo2, Tenm2, Tenm3, Tenm4, Tent2, Tent4b, Tent5b, Tent5d, Tep1, Tepsin, Terb1, Terf1, Tes, Tesk2, Tesmin,
Tet1, Tet2, Tet3, Tex101, Tex11, Tex12, Tex13c2, Tex14, Tex15, Tex19.1, Tex2, Tex22, Tex261, Tex264, Tex30, Tex46, Tex9, Tfam, Tfap2c, Tfap4, Tfb1m, Tfb2m, Tfcp2, Tfdp1, Tfdp2,
Tfe3, Tfeb, Tfg, Tfpi, Tfpt, Tfr2, Tfrc, Tgds, Tgfb1, Tgfb2, Tgfbi, Tgfbr1, Tgfbrap1, Tgif1, Tgif2, Tgm3, Tgs1, Tha1, Thada, Thap1, Thap4, Thbs3, Them4, Them6, Thnsl2,
Thoc1, Thoc2, Thoc2l, Thoc3, Thoc7, Thra, Thrap3, Thrb, Thsd1, Thsd4, Thsd7a, Thtpa, Thumpd1, Thumpd2, Thumpd3, Tial1, Tiam1, Ticam1, Ticrr, Tifa, Tigar, Tigd2, Tigd3, Timcc, Timd2,
Timeless, Timm10, Timm13, Timm21, Timm23, Timm29, Timm44, Timm50, Timm9, Timmdc1, Timp1, Timp4, Tinf2, Tiparp, Tiprl, Tirap, Tjp1, Tjp2, Tjp3, Tk1, Tkt, Tktl1, Tlcd2, Tle1, Tle2,
Tle3, Tle4, Tle5, Tle6, Tlk1, Tlk2, Tll2, Tln2, Tlnrd1, Tlr3, Tlx2, Tm2d1, Tm2d2, Tm2d3, Tm6sf1, Tm7sf2, Tm7sf3, Tm9sf1, Tm9sf2, Tm9sf3, Tm9sf5, Tma16, Tma7, Tmbim1, Tmbim4,
Tmbim6, Tmc6, Tmc8, Tmcc1, Tmcc2, Tmcc3, Tmco1, Tmco4, Tmed2, Tmed6, Tmed7, Tmed9, Tmeff1, Tmem106a, Tmem106c, Tmem108, Tmem109, Tmem11, Tmem115, Tmem116, Tmem120b, Tmem125, Tmem128, Tmem131, Tmem131l,
Tmem132a, Tmem132d, Tmem135, Tmem138, Tmem140, Tmem143, Tmem145, Tmem147, Tmem14a, Tmem151a, Tmem154, Tmem156, Tmem160, Tmem161b, Tmem165, Tmem167, Tmem167b, Tmem168, Tmem170, Tmem170b, Tmem175, Tmem179, Tmem179b, Tmem18, Tmem183a,
Tmem184b, Tmem184c, Tmem185b, Tmem19, Tmem192, Tmem196, Tmem198, Tmem200b, Tmem200c, Tmem201, Tmem203, Tmem208, Tmem209, Tmem214, Tmem216, Tmem217, Tmem218, Tmem222, Tmem223, Tmem229a, Tmem229b, Tmem230, Tmem242, Tmem243, Tmem245,
Tmem248, Tmem25, Tmem252, Tmem253, Tmem256, Tmem260, Tmem263, Tmem266, Tmem268, Tmem270, Tmem35b, Tmem37, Tmem38a, Tmem38b, Tmem39a, Tmem39b, Tmem40, Tmem41b, Tmem42, Tmem43, Tmem44, Tmem45a, Tmem47, Tmem53, Tmem59,
Tmem60, Tmem62, Tmem63a, Tmem63b, Tmem64, Tmem68, Tmem69, Tmem79, Tmem80, Tmem87a, Tmem88, Tmem8b, Tmem9, Tmem94, Tmem97, Tmem9b, Tmf1, Tmie, Tmod1, Tmpo, Tmppe, Tmprss5, Tmprss7, Tmprss9, Tmsb10,
Tmsb15b1, Tmsb15b2, Tmsb15l, Tmtc1, Tmtc2, Tmtc3, Tmtc4, Tmub1, Tmub2, Tmx1, Tmx2, Tnc, Tnfaip3, Tnfaip6, Tnfaip8l3, Tnfrsf19, Tnfrsf1b, Tnfrsf21, Tnfrsf23, Tnfrsf25, Tnfrsf26, Tnfrsf8, Tnfrsf9, Tnfsf12, Tnfsfm13,
Tnik, Tnk2, Tnks2, Tnni3, Tnnt1, Tnpo1, Tnpo2, Tnpo3, Tnr, Tnrc18, Tnrc6b, Tnrc6c, Tns2, Tob1, Tob2, Toe1, Tollip, Tom1l1, Tom1l2, Tomm20, Tomm22, Tomm34, Tomm40, Tomm40l, Tomm5,
Tomm6, Tomm7, Tomm70a, Top1, Top2a, Top2b, Top3b, Top6bl, Topbp1, Topors, Tor1aip1, Tor1aip2, Tor1b, Tor3a, Tor4a, Tox2, Tox3, Tpbg, Tpbgl, Tpcn1, Tpd52, Tpd52l1, Tpd52l2, Tpgs2, Tph1,
Tph2, Tpk1, Tpm3, Tpmt, Tpp2, Tppp, Tpr, Tprg1l, Tprkb, Tprn, Tpst2, Tpt1, Tpx2, Tra2a, Tra2b, Trabd, Trabd2b, Traf2, Traf3, Traf3ip2, Traf6, Traf7, Trafd1, Traip, Traj21,
Traj46, Traj47, Trak2, Tram1, Trap1, Trap1a, Trappc10, Trappc11, Trappc14, Trappc3, Trappc4, Trappc5, Trappc6a, Trappc8, Trappc9, Trbv31, Trdmt1, Trex1, Trf, Triap1, Trib1, Trib2, Tril, Trim11, Trim12a,
Trim12c, Trim13, Trim14, Trim15, Trim17, Trim2, Trim24, Trim25, Trim26, Trim27, Trim28, Trim34a, Trim34b, Trim35, Trim36, Trim37, Trim41, Trim44, Trim45, Trim46, Trim52, Trim6, Trim62, Trim68, Trim7,
Trim71, Trim8, Trim80, Trio, Triobp, Trip12, Trip4, Trip6, Trmo, Trmt1, Trmt10a, Trmt10c, Trmt112, Trmt1l, Trmt2a, Trmt44, Trmt5, Trmt6, Trmt9b, Trmu, Trnau1ap, Trnp1, Trnt1, Troap, Trp53,
Trp53bp1, Trp53i11, Trp53i13, Trp53inp1, Trp53inp2, Trp53rka, Trp53rkb, Trpa1, Trpc6, Trpd52l3, Trpm1, Trpm3, Trpm5, Trpm6, Trpm7, Trpm8, Trpv4, Trpv5, Trrap, Trub1, Trub2, Tsacc, Tsc1, Tsc2, Tsc22d1,
Tsc22d2, Tsc22d4, Tsen15, Tsen2, Tsen34, Tsfm, Tsga10, Tshz2, Tshz3, Tsku, Tsn, Tsnax, Tspan11, Tspan12, Tspan13, Tspan15, Tspan3, Tspan33, Tspan4, Tspan5, Tspan7, Tspan8, Tspan9, Tspyl1, Tspyl2,
Tspyl5, Tsr1, Tsr3, Tssk6, Tst, Tstd2, Tstd3, Ttbk2, Ttc13, Ttc16, Ttc17, Ttc19, Ttc21b, Ttc23, Ttc28, Ttc29, Ttc3, Ttc33, Ttc34, Ttc39d, Ttc4, Ttc41, Ttc6, Ttc7, Ttc8,
Ttc9, Ttc9b, Ttc9c, Ttf1, Ttf2, Tti1, Tti2, Ttk, Ttll4, Ttll5, Ttll7, Ttn, Ttpa, Ttpal, Ttyh3, Tub, Tuba1a, Tuba1b, Tuba3a, Tuba4a, Tubb2b, Tubb3, Tubb4b, Tubb5, Tubb6,
Tubd1, Tubg1, Tubg2, Tubgcp2, Tubgcp3, Tubgcp6, Tulp2, Tulp3, Tulp4, Tunar, Tusc2, Tusc3, Tut1, Tut4, Tut7, Twf1, Twf2, Twnk, Txlna, Txlnb, Txn1, Txn2, Txndc11, Txndc15, Txndc16,
Txnip, Txnl1, Txnl4b, Txnrd1, Txnrd2, Txnrd3, Tyms, Tyro3, Tysnd1, Tyw1, Tyw2, Tyw3, Tyw5, Tzmp1, U2af1, U2af1l4, U2af2, U2surp, Uaca, Uap1l1, Uba1, Uba2, Uba3, Uba6, Ubac2,
Ubald1, Ubald2, Ubap2l, Ubash3b, Ubb, Ubc, Ubd, Ube2a, Ube2b, Ube2c, Ube2d2a, Ube2d2b, Ube2d3, Ube2e1, Ube2e2, Ube2e3, Ube2f, Ube2g2, Ube2h, Ube2i, Ube2j1, Ube2j2, Ube2k, Ube2l3, Ube2l6,
Ube2n, Ube2o, Ube2q1, Ube2q2, Ube2ql1, Ube2s, Ube2t, Ube2v1, Ube2z, Ube3a, Ube3b, Ube3c, Ube3d, Ube4a, Ube4b, Ubiad1, Ubl3, Ubl5, Ubl7, Ublcp1, Ubn1, Ubox5, Ubp1, Ubqln1, Ubqln4,
Ubr2, Ubr4, Ubr5, Ubr7, Ubxn1, Ubxn11, Ubxn2a, Ubxn2b, Ubxn4, Ubxn6, Ubxn7, Ubxn8, Uchl1, Uchl5, Uck2, Uckl1, Ufd1, Ufl1, Ufm1, Ufsp2, Ugcg, Ugdh, Uggt1, Uggt2, Ugp2,
Ugt1a6a, Ugt8a, Uhmk1, Uhrf2, Ulbp1, Ulk2, Umad1, Unc13a, Unc13b, Unc45a, Unc45b, Unc50, Unc5b, Unc5c, Unc5d, Unc79, Unc80, Ung, Upb1, Upf2, Upp1, Upp2, Uqcc2, Uqcc3, Uqcc4,
Uqcc5, Uqcc6, Uqcrc1, Uqcrfs1, Uqcrh, Urb2, Urgcp, Uri1, Urm1, Urod, Usb1, Usf1, Usf2, Usf3, Ushbp1, Usp1, Usp10, Usp12, Usp13, Usp14, Usp16, Usp19, Usp2, Usp20, Usp21,
Usp22, Usp24, Usp26, Usp29, Usp3, Usp30, Usp31, Usp32, Usp33, Usp35, Usp36, Usp37, Usp38, Usp40, Usp42, Usp43, Usp44, Usp45, Usp48, Usp49, Usp5, Usp51, Usp53, Usp6nl, Usp8,
Uspl1, Ust, Utp14a, Utp14b, Utp15, Utp18, Utp20, Utp23, Utp25, Utp3, Uvrag, Uxs1, Uxt, Vac14, Vamp1, Vamp3, Vamp4, Vangl1, Vangl2, Vapa, Vars1, Vars2, Vash1, Vasp, Vat1,
Vav2, Vcf1, Vcp, Vcpkmt, Vdac1, Vdac2, Vdac3, Vdr, Vegfd, Vezt, Vgf, Vgll2, Vgll3, Vgll4, Vill, Vim, Vipr1, Virma, Vldlr, Vma21, Vma22, Vmac, Vmn1r226, Vmn1r4, Vmo1,
Vopp1, Vpreb1a, Vps11, Vps13b, Vps13d, Vps16, Vps18, Vps26b, Vps26c, Vps28, Vps29, Vps33a, Vps35, Vps35l, Vps36, Vps37a, Vps37b, Vps37d, Vps41, Vps45, Vps4a, Vps4b, Vps50, Vps51, Vps52,
Vps72, Vps8, Vrk1, Vrk3, Vrtn, Vsir, Vsnl1, Vstm2a, Vstm2l, Vsx1, Vta1, Vti1a, Vti1b, Vwa1, Vwa2, Vwa3b, Vwa5a, Vwa5b2, Vwa7, Vwa8, Vwc2, Wac, Wapl, Wars1, Was,
Wasf1, Wasf2, Washc1, Washc2, Washc5, Wasl, Wbp1, Wbp11, Wbp1l, Wbp4, Wdcp, Wdfy1, Wdfy2, Wdhd1, Wdr1, Wdr11, Wdr12, Wdr13, Wdr17, Wdr25, Wdr3, Wdr31, Wdr36, Wdr37, Wdr38,
Wdr4, Wdr41, Wdr44, Wdr45, Wdr45b, Wdr5, Wdr53, Wdr55, Wdr59, Wdr5b, Wdr62, Wdr64, Wdr70, Wdr73, Wdr74, Wdr75, Wdr76, Wdr81, Wdr89, Wdr90, Wdr93, Wdtc1, Wee1, Wfdc2, Wfdc3,
Wfikkn1, Wfs1, Whamm, Whr1, Wif1, Wipf1, Wipf2, Wipf3, Wipi1, Wiz, Wls, Wnk1, Wnk2, Wnk4, Wnt11, Wnt2b, Wnt5a, Wnt7a, Wnt8a, Wrap53, Wrap73, Wrn, Wsb2, Wscd2, Wtap,
Wtip, Wwc1, Wwc2, Wwox, Wwp1, Wwtr1, Xab2, Xaf1, Xbp1, Xiap, Xk, Xkrx, Xlr3a, Xlr3b, Xlr3c, Xpa, Xpnpep1, Xpnpep3, Xpo1, Xpo6, Xpo7, Xpot, Xpr1, Xrcc2, Xrcc3,
Xrcc4, Xrcc5, Xrn1, Xrn2, Xtbd1, Xxylt1, Xylb, Xylt2, Yae1d1, Yap1, Yars1, Yars2, Ybx1, Ybx2, Ybx3, Yes1, Yif1a, Yif1b, Yipf2, Yipf3, Yipf4, Yipf5, Yipf6, Yipf7, Yjefn3,
Yju2, Yju2b, Ykt6, Ylpm1, Yme1l1, Ypel2, Ypel3, Ypel4, Ypel5, Yrdc, Ythdc1, Ythdf1, Ythdf2, Ythdf3, Ywhae, Ywhag, Ywhah, Ywhaq, Ywhaz, Yy1, Yy2, Zap70, Zbed6, Zbtb1, Zbtb10,
Zbtb12, Zbtb14, Zbtb17, Zbtb18, Zbtb20, Zbtb21, Zbtb24, Zbtb25, Zbtb26, Zbtb3, Zbtb32, Zbtb33, Zbtb35, Zbtb37, Zbtb38, Zbtb41, Zbtb43, Zbtb46, Zbtb47, Zbtb49, Zbtb5, Zbtb6, Zbtb7a, Zbtb7b, Zbtb8a,
Zbtb8os, Zbtb9, Zc3h10, Zc3h12b, Zc3h13, Zc3h14, Zc3h15, Zc3h18, Zc3h3, Zc3h4, Zc3h6, Zc3h7a, Zc3h8, Zc3hav1, Zc3hav1l, Zc3hc1, Zc4h2, Zcchc14, Zcchc17, Zcchc3, Zcchc4, Zcchc7, Zcrb1, Zcwpw1, Zdbf2,
Zdhhc13, Zdhhc14, Zdhhc15, Zdhhc16, Zdhhc18, Zdhhc2, Zdhhc20, Zdhhc21, Zdhhc24, Zdhhc3, Zdhhc4, Zdhhc5, Zdhhc6, Zdhhc8, Zdhhc9, Zeb1, Zeb2, Zer1, Zfand2a, Zfand3, Zfand4, Zfand5, Zfas1, Zfhx2, Zfp1,
Zfp1000, Zfp1004, Zfp1005, Zfp101, Zfp105, Zfp106, Zfp109, Zfp11, Zfp110, Zfp112, Zfp113, Zfp120, Zfp128, Zfp13, Zfp141, Zfp142, Zfp143, Zfp148, Zfp157, Zfp169, Zfp174, Zfp182, Zfp213, Zfp217, Zfp219,
Zfp229, Zfp235, Zfp236, Zfp24, Zfp251, Zfp260, Zfp263, Zfp267, Zfp268, Zfp27, Zfp277, Zfp280b, Zfp280d, Zfp286, Zfp296, Zfp30, Zfp316, Zfp318, Zfp319, Zfp345, Zfp358, Zfp36, Zfp362, Zfp367, Zfp36l1,
Zfp36l2, Zfp37, Zfp382, Zfp384, Zfp385b, Zfp386, Zfp39, Zfp395, Zfp398, Zfp407, Zfp41, Zfp410, Zfp420, Zfp422, Zfp426, Zfp428, Zfp438, Zfp442, Zfp446, Zfp449, Zfp451, Zfp459, Zfp46, Zfp462, Zfp467,
Zfp472, Zfp473, Zfp507, Zfp511, Zfp512, Zfp513, Zfp518a, Zfp518b, Zfp521, Zfp524, Zfp526, Zfp532, Zfp536, Zfp560, Zfp566, Zfp568, Zfp57, Zfp574, Zfp579, Zfp580, Zfp592, Zfp593, Zfp595, Zfp597, Zfp598,
Zfp60, Zfp600, Zfp607b, Zfp608, Zfp609, Zfp612, Zfp617, Zfp62, Zfp623, Zfp628, Zfp637, Zfp64, Zfp641, Zfp644, Zfp65, Zfp652, Zfp653, Zfp655, Zfp658, Zfp661, Zfp663, Zfp664, Zfp667, Zfp68, Zfp687,
Zfp689, Zfp69, Zfp691, Zfp7, Zfp703, Zfp706, Zfp707, Zfp708, Zfp710, Zfp711, Zfp712, Zfp715, Zfp719, Zfp729a, Zfp738, Zfp74, Zfp740, Zfp748, Zfp750, Zfp763, Zfp768, Zfp770, Zfp777, Zfp787, Zfp799,
Zfp800, Zfp810, Zfp819, Zfp820, Zfp821, Zfp825, Zfp846, Zfp850, Zfp865, Zfp866, Zfp871, Zfp9, Zfp91, Zfp93, Zfp933, Zfp936, Zfp94, Zfp944, Zfp945, Zfp946, Zfp951, Zfp952, Zfp956, Zfp957, Zfp958,
Zfp960, Zfp961, Zfp972, Zfp974, Zfp975, Zfp988, Zfp990, Zfp994, Zfp995, Zfp998, Zfp999, Zfpl1, Zfr2, Zfx, Zfyve1, Zfyve16, Zfyve21, Zfyve26, Zfyve27, Zfyve28, Zglp1, Zgpat, Zgrf1, Zhx2, Zhx3,
Zic1, Zic3, Zic4, Zkscan1, Zkscan2, Zkscan3, Zkscan5, Zkscan6, Zmat1, Zmat4, Zmiz1, Zmiz2, Zmpste24, Zmym4, Zmym5, Zmym6, Zmynd12, Zmynd19, Zmynd8, Znfx1, Zng1, Znhit3, Znhit6, Znrf1, Znrf3,
Zp3, Zranb1, Zranb2, Zranb3, Zrsr2, Zscan12, Zscan21, Zscan25, Zscan26, Zswim3, Zswim4, Zswim5, Zswim6, Zswim7, Zswim8, Zswim9, Zup1, Zwint, Zxdc, Zyg11a, Zyx, Zzz3
